Organism: Rattus norvegicus
Source: Gene Ontology annotations
Aspect: molecular function
Evidence codes: IBA biological aspect of ancestor; IEA electronic annotation; ISO sequence orthology; ISS sequence or structural similarity

Genes annotated directly (3):
- Nmnat2: enables, IEA; ISS; IBA; ISO
- Nmnat1: enables, IEA; ISO
- Nmnat3: enables, IEA; IBA; ISO

GO term: nicotinate-nucleotide adenylyltransferase activity
Catalysis of the reaction: nicotinate beta-D-ribonucleotide + ATP + H+ = deamido-NAD+ + diphosphate.
Identifier: GO:0004515
Synonyms: ATP:nicotinate-nucleotide adenylyltransferase activity
Parent terms: is a adenylyltransferase activity
